Sudan virus - Boniface, Sudan,1976: curated Gene Ontology annotations
Source: UniProt-GOA
Evidence codes: ISS sequence or structural similarity

extracellular region (cellular component, GO:0005576)
- GP (Pre-small/secreted glycoprotein): located in, ISS

host cell cytoplasm (cellular component, GO:0030430)
- NP (Nucleoprotein): located in, ISS

host cell plasma membrane (cellular component, GO:0020002)
- GP: located in, ISS

virion membrane (cellular component, GO:0055036)
- GP: located in, ISS
